Organism: Mus musculus
Source: MSigDB 2026.2.Mm, Mammalian Phenotype Ontology

Members (14):
Duoxa2, Il18bp, Ncf2, Gmds, Tmem127, Fbxw26, Arhgef1, Bach2, Sik3, Trappc9, Arpc1b, Clpp, Cog6, Cnot4

Gene list: MP_ABNORMAL_KLRG1_POSITIVE_NK_CELL_NUMBER
deviation in the number of KLRG1 positive NK cells that represent a maturation subset of NK cells and is linked to NK cell proliferation
Exact source: MP:0012766
